wfikkn2
Homo sapiens, Harmonizome dataset GeneRIF Biological Term Annotations

WAP, follistatin/kazal, immunoglobulin, kunitz and netrin domain containing 2. The WFIKKN1 protein contains a WAP domain, follistatin domain, immunoglobulin domain, two tandem Kunitz domains, and an NTR domain. This gene encodes a WFIKKN1-related protein which has the same domain organization as the WFIKKN1 protein. The WAP-type, follistatin type, Kunitz-type, and NTR-type protease inhibitory domains may control the action of multiple types of proteases. [provided by RefSeq, Jul 2008] (NCBI Entrez Gene Database, 124857)

Set type: biological term
Association: gene-biological term associations from literature-supported statements describing functions of genes
Measurement: association by literature curation

Genes (4):
GDF11, MSTN, WFIKKN1, WFIKKN2
